Gene set: PMC4332150-msb0011-0775-sd13.xlsx-JUN-Prey Gene Symbol JUN
Species: Homo sapiens
Database: Enrichr library Rummagene transcription factors
Study: PMC4332150
Set type: gene sets mined from supplementary tables of open-access papers
Resource: https://rummagene.com/

Genes (1073):
AASDHPPT, DDX46, FBL, POLDIP2, PRSS2, CHTOP, RPS13, GTF3C5, FHOD1, AIMP1, PGAM5, ANKHD1, MDH2, AIFM1, DNAJC7, ATAD3A, HNRNPCL1, SNX6, CRLF3, MYH14, GABARAPL2, RPL11, ATP6V1B1, ELOB, DHX37,
PPAN, MAGED2, RPL37A, RPS15A, RPL14, EIF3F, GAPDH, MYL6B, GTF3C1, HNRNPA2B1, MAGT1, VASP, RPS20, UBE2O, CDK11B, ERLIN2, RPL21, IQGAP1, PDHX, KIF2A, AP3B1, PUF60, FHL3, UBA1, PPM1G,
AHSA1, RTRAF, DNAJC13, TIMM23, PSMD7, PFN1, ALPP, YBX1, ST13P4, LARP4B, TRMT2A, PRSS3P2, CREB5, TUBGCP2, STIM1, RAC1, SDHA, SF1, RPL19, NOM1, RPF2, MRS2, RNGTT, TRA2B, DDX39A,
RPL15, PPP1CB, GTF2I, POLDIP3, PSMC3, PSMC5, ATP5PB, TBL3, RPL3, PSMD3, AK2, CAD, CC2D1A, HNRNPDL, CWF19L1, ZFR, TPM1, CALR, RPS8, NOP56, GNL3, LIG3, VTN, THOC2, PSMB3,
HYOU1, SRPRA, DDX5, MAP4, FARSB, C1QBP, PRDX1, GDI1, RPN2, PRPH, RPL5, CHCHD3, TOMM20, PSMB1, SRSF2, SNRPD1, EIF2S1, SERPINH1, EEF1E1, HNRNPF, MT-CO2, TRIM25, SRSF9, EPRS1, POP7,
GTSE1, CSNK1D, EIF2B4, IGF2BP2, TERF2, ADD1, ISG20L2, MRPS22, GEMIN4, TARDBP, DHX36, PHB2, CSNK2A1, STAU1, SUPT16H, ABCF2-H2BK1, ALPI, PPP1R12A, PRDX6, HNRNPA0, RSL1D1, EIF4A1, RPS12, LRPPRC, AHCYL1,
HSPA4, MCM5, EIF2S3, ABCF2, GYS2, CSRP2, RPS29, ILKAP, FAHD1, DAZAP1, ILF3, TPM3, TARS2, MRPS35, RAB33B, TCP1, RBM14-RBM4, PSMD1, LUC7L, HSPA9, MATR3, PTBP2, SHMT1, IDH2, PSMB4,
HNRNPL, KPNA3, GFM2, ZNF768, EEF1G, IARS1, MRPS5, DDX41, TSR1, FXR1, PKM, CCDC47, POP1, RPL34, NSUN5, TUBB4B, RBMX, MRPS9, HNRNPCL4, RBM28, LARP1, EIF5, BUB3, TXNDC5, PRPF19,
CCT5, MB21D2, PRPF8, DYNC1I2, MSI1, CMAS, RPL27A, TRIM33, RBM17, ZNF207, COPB2, APEX1, MRI1, H2AC8, ADSL, LSG1, KHSRP, CPNE2, SLC25A12, ARGLU1, RPL6, HNRNPK, RFC3, MCCC2, AP1B1,
MRPL58, SNRNP70, HCFC1, SYNCRIP, ST13, RPS19, SYNE2, RPN1, HNRNPCL2, MTHFD1L, RPL4, IGF2BP3, MAP1B, PDHB, NONO, CKMT1B, NAT10, RPL18A, ABCD3, CLTC, ADD3, MAP7D1, MYO1C, POLR2E, TBL2,
YWHAB, HSPA8, RPS9, FEN1, RPL22, DLAT, ARSJ, PES1, ASNS, FOSB, PRDX3, EIF2S3B, SEC24C, ANKRD42, H1-0, PPAN-P2RY11, NOC3L, PHB1, MEF2A, HNRNPAB, ATP2A2, MCM2, IMP3, VCP, PDCD11,
IK, HSP90AB3P, EEF2, RECQL, SRSF10, MRPS27, PSMD6, CUL5, AGAP3, ACTA2, JUND, NEFM, KIF5B, NUDT21, TCERG1, HDLBP, RPS27L, RRP1, DLST, TUBB4A, SRPK1, NSUN5P2, NAA50, NIFK, LSM12,
GRPEL1, KRR1, MYH9, PSMA7, PRKAR2A, FOXRED1, U2SURP, UFL1, ARIH1, SRPK2, ZC3HAV1, DDX49, GNB1L, RPL9, CPOX, TMCO1, DDX27, SND1, SLC25A3, GPX4, LARP4, CSNK1A1, DAP3, CAND1, ALDH2,
ZC3H7B, ANXA2, PABPN1, SRP68, HSP90AA1, SLC3A2, EIF3B, LUC7L2, FLII, TUBB2A, DARS1, ADAR, SLC25A13, DIMT1, IDH3B, H1-10, SART3, SNRNP200, MYLK, EIF2B1, UPF1, SEMG1, TFCP2, ALDH18A1, CANX,
RRBP1, MRPL18, HMMR, PPIB, SRPRB, RPL23A, XRCC6, RPS6KB2, WDR45B, NOP9, ATP5F1A, SRSF4, YTHDC2, MSH2, RPS15, ZC3HAV1L, DHX15, SF3B1, MRPS18A, COPB1, VN1R5, HSPD1, VDAC2, H1-1, GCN1,
TRIM28, GRWD1, PSMD11, CKAP5, SMCHD1, MRPS31, DLD, YARS2, PPIA, KARS1, HSP90AB1, CHAF1B, XRN1, GOLGA2, RBM14, HNRNPH2, UBE2L3, HSPA2, SERBP1, WDR18, TRMT61A, MYH10, MRPS33, IBA57, HSD17B4,
ERLIN1, EXOSC2, SNW1, CSNK2A2, P4HB, MYL12A, RPL26L1, EIF2B5, RPL7, ATP1A1, UPF2, TMEM109, RPL31, RAB11FIP1, RBM39, KIFAP3, ARCN1, TSLIG3A, IMMT, SLC32A1, FARSA, RUVBL2, AP2A1, MTAP, PLRG1,
NMD3, PWP1, ATP5F1B, EBNA1BP2, RBM4, LDHA, SLC25A19, RPS28, CDC42, HNRNPA1L2, FIGNL1, SSR3, ENO1, ACTN1, NOSIP, PSMC6, ISOC1, DPM1, DHX8, PRPF6, AIMP2, HAT1, ZNF326, HPRT1, SCFD1,
RPL29, NUCLEOLIN, TUBA4A, SMAD2, TUBB1, LRRC40, OLA1, H2BC1, NOMO2, SF3B4, CPSF2, TERF2IP, TFB1M, ATAD3C, TMPO, PRPF4, SRSF6, PYM1, STIP1, SMU1, MRPL39, CFL1, GPATCH11, LETMD1, ADRM1,
SRBD1, SNRPD3, SLC22A5, MTDH, TUBB6, RPL13, TRMT6, NOMO3, RPL36, PPP2R1A, AP2B1, ERI3, SMC4, LARP7, EIF5B, FTSJ3, EIF3D, NPM1, RPL10A, FMR1, EIF3L, HSP90B1, MAPK1, HACD3, CAPRIN1,
MRPL19, EXOSC7, RPL23, CDK11A, NDUFV2, VN1R17P, MOV10, AMOT, VIM, ARL1, IKBIP, IRS4, DDX52, RPLP2, RPL24, DCTN2, AHCY, HNRNPM, TALDO1, RPL18, CCT7, DDOST, PRSS3, DRG1, RPS11,
TUFM, MYH11, RRP1B, XRCC5, MRPL38, ANXA11, MRPS15, DYNC2H1, ATXN2, HADHA, NMT1, H2AC4, HNRNPA1L3, TUBB2B, RPS3A, LUC7L3, EEF1B2, PIP4K2A, DCAF6, NDUFS8, YWHAE, FASN, MRPL15, PLK1, HSP90B2P,
TIMM50, RPSA2, HSDL2, PSMA6, ATF7, DHRS7B, LCP1, KPNA2, YME1L1, ZC3H15, PSMB6, ATP5PO, RPS5, SHMT2, RPL12, NAP1L1, XRN2, MPP1, RANBP1, SEC23A, TFRC, ALDH1B1, VARS1, SLC25A11, PSMD14,
CMSS1, EIF3CL, VAPA, TBC1D4, DDB1, HNRNPC, RTCB, NUDC, HNRNPR, MYL12B, LRRC59, NOP58, EXOSC9, CCT2, TKT, RPL36A, RPL7L1, NELFB, DHX9, SLC1A5, MICU2, UBE2M, HNRNPH3, ZYX, PRMT1,
WDR36, JUN, PSMD2, GPI, VDAC1, MTPAP, HDAC1, SLC25A4, GLUD2, MRPL37, GLUD1, MGST2, RPL27, SRSF3, CDC73, EIF5A, ETFA, DDX18, RPL30, DYNC1H1, RFC4, DHX16, DBT, YWHAQ, ACADM,
NOMO1, CYC1, ACSL3, ABCE1, SNRPD2, RPL17, RPS26P11, ALDOA, CSE1L, G3BP1, NPEPPS, RPS3, CTNNBL1, FXR2, PRMT3, SNAP91, KIFC1, PRKDC, G3BP2, FKBP4, MRPS34, AP2M1, RPL37AP8, SF3A3, CACYBP,
MRPL40, PPP2CA, DDX47, PMPCB, PPP1CA, PLS1, TIMM23B, PRSS1, GYS1, ACTB, MDH1, INA, TMEM214, TFIP11, RACK1, PCMTD2, ELAVL1, BRIX1, POLRMT, PSPC1, PRPSAP1, NXF1, CSDE1, RPL35A, MYL6,
TUBB3, PABPC3, CAPZA1, RBM27, EIF2AK2, GART, CSNK2A3, RBBP4, U2AF2, RFC1, DDX6, BCAS2, SLC25A1, SRSF11, DDX50, PRRC2B, EIF2B3, PSMD13, GNB1, ATF3, ELP1, SNRPB2, CLIC1, FUS, CSNK2B,
SF3A1, UBE2L5, TRAP1, ECH1, MRPS26, PRKCSH, RPP30, PTBP1, UBA52, NSUN2, BRCA1, GDI2, SLC33A1, ATP5F1C, RPL10L, SRSF7, VAPB, USP7, RPS18, SF3B3, KTN1, GEMIN5, PARP1, ALYREF, EXOSC10,
ACAD11, HNRNPUL1, PCNA, WDR83, FKBP8, TMED10, PSMC1, SNRPB, NCBP1, PSMB5, FLNC, CA2, ANKRD17, CSTB, HNRNPU, RPS23, RAB1A, PSMC4, UFM1, CCT6A, TUBA1A, MRPS11, PRPF40A, DDX1, LRP5,
HNRNPA1, GMPS, XPNPEP3, PDIA6, MRPS18B, PCBP1, DDX17, EXOC4, KIF5A, PGAM1, PSMD12, MCM3, SFPQ, PSMA4, PDIA3, AP2S1, HSD17B10, DDX21, CUL4A, SLC4A1AP, RPL28, RPL7A, HIC2, EIF3M, PCMT1,
NOP2, MRPS2, FRG1, TRMT1L, CCT4, RRS1, PSMD4, NAP1L4, CDC5L, CFAP20, PWP2, MYO6, SDHB, TUBA1B, RORC, NBR1, FHL1, MRE11, EEF1A1P5, RPS7, CKAP4, GSR, RUVBL1, CPSF3, NLE1,
NRDC, RARS1, MCTS1, DNAJA3, SMAP1, RPS26, AP3M1, DDX31, MTHFD1, PSME4, STON2, CPSF7, SRSF1, PSMC2, RTCA, DNMT1, RFC5, NDUFA6, HSPA1A, RAB10, HNRNPD, HSPA1L, SSB, ST13P5, NEMF,
UQCRC2, SNX1, RPL26, PGAM4, HADHB, MTA1, MRPL46, SEMG2, IPO8, GSTP1, NDUFA9, ANXA2P2, WARS1, CAPZB, PRDX2, STRAP, COPS4, MRPL4, SF3B2, PCBP2, RPLP0P6, HP1BP3, MYBBP1A, WDR5, RPS16,
IMPDH2, PGK1, CRKL, YTHDF2, DHX29, PELO, SRP72, MRPL1, RO60, BLTP3A, HNRNPUL2, GFPT1, EIF6, DES, RPL13A, SGPL1, IPO9, EIF3C, ATP6V1E1, ARHGDIA, DDX24, RAN, ABCF1, SARS2, EGLN1,
LAP3, PAICS, SAR1A, GTPBP4, RNH1, KPNB1, AFDN, EIF4A3, COPS2, CORO1C, RBM4B, CAP1, TUBB, RCC2, PSMA2, RRP12, RPA1, EIF3E, CPSF6, DNAJC9, MTREX, SIRT1, FAU, SRRT, PTPRF,
PURA, EFTUD2, HSPA5, MAP4K4, RPS24, HEATR3, TOP1, TBR1, PHGDH, RFC2, HSD17B11, RPL38, TSLIG3B, CAMK2D, MRPL2, EPB41L5, TRIP12, FBXO22, ALDH7A1, BYSL, EPB41L3, DNAJB1, EIF5AL1, POLR1C, SSBP1,
YTHDF1, LDHB, TP53, FLNA, CCNB1, AFG3L2, ILF2, SLC25A5, RPLP0, EXOSC8, ATAD3B, RPS14, ALPG, ARF1, IGF2BP1, EZR, GABARAP, H1-2, EIF4G1, PABPC4, CDK12, HNRNPA3, CKAP2, RPS2, GLDC,
DIS3, SSR4, DCTN1, USP10, PRIM2, PABPC1, CDC37, DDX3X, CKB, LYAR, MNMIP1, MRPS7, EIF2A, OAT, COPG1, EMG1, TEX10, ATP2A1, LBR, DDX20, RPS10, ATF2, YWHAZ, UPF3B, TARS1,
NDUFS3, VPS35, SNRPA1, USP39, PYCR1, HSPA14, NACA, SART1, EIF3A, RPL8, MOGS, COPA, NOC4L, WDR82, SMC2, LRRC47, ANKHD1-EIF4EBP3, EWSR1, PA2G4, EEF1A1, RPS6, RBM34, DDX23, MTHFR, ETF1,
GTPBP1, HNRNPH1, XPOT, PPP1CC, PRPF31, HSPA4L, NUP155, PPP2R2A, SPTAN1, GOT2, DHX30, EXOSC3, LANCL1, TOP2A, CKMT1A, CCT8, RPS17, TMLHE, KRI1, ACTR1A, UBAP2L, KHDRBS1, LETM1, RPS4X, SPTLC1,
RPUSD3, RPLP1, DDRGK1, PTCD3, YBX3, PHF6, NIPSNAP2, EXOSC6, ACAA1, HSPH1, PCMTD1, SFXN1, PRMT5, PHAX, PRPS1, EEF1D, EXD2, SRSF5, CCT3, CNOT1, SSRP1, NARS1, HSP90AA4P, MCM7, MRPL22,
STOML2, MRPS14, SCAF8, WDR3, CALD1, RPSA, EIF2S2, XPO1, ACLY, ARPC4, RPS25, DDX54, CBR1, CIRBP, PTPN1, TARS3, DDX56, RANBP9, DKC1, UMPS, RAD18, PDK3, MAP1A
